# histamine transport (GO:0051608)

Organism: Mus musculus
Source: miEAA, GO Annotations indirect mature

microRNAs (2):
mmu-miR-297a-5p mmu-miR-694
